Organism: Homo sapiens
Source: DrugCentral

Targets (26):
- PRKCQ (protein kinase C theta): pIC50 4.54; kinase
- STAT5B (signal transducer and activator of transcription 5B): pIC50 4.98; unclassified
- SIRT1 (sirtuin 1): pIC50 6.52; enzyme
- PRKDC (protein kinase, DNA-activated, catalytic subunit): pIC50 5.77; kinase
- P2RY11 (purinergic receptor P2Y11): antagonist; pIC50 6; gpcr
- SIRT2 (sirtuin 2): pIC50 5.96; enzyme
- PRKCZ (protein kinase C zeta): pIC50 4.54; kinase
- PRKD3 (protein kinase D3): pIC50 4.54; kinase
- PRKCA (protein kinase C alpha): pIC50 4.54; kinase
- PRKCD (protein kinase C delta): pIC50 4.54; kinase
- PRKCE (protein kinase C epsilon): pIC50 4.54; kinase
- PRKCB (protein kinase C beta): pIC50 4.54; kinase
- STAT5A (signal transducer and activator of transcription 5A): pIC50 5.03; unclassified
- PRMT1 (protein arginine methyltransferase 1): pIC50 5.27; enzyme
- P2RY2 (purinergic receptor P2Y2): antagonist; pIC50 4.3; gpcr
- P2RX4 (purinergic receptor P2X 4): pKi 6.749; ion channel
- PRKD1 (protein kinase D1): pIC50 4.54; kinase
- P2RY13 (purinergic receptor P2Y13): antagonist; pIC50 5.6; gpcr
- P2RY6 (pyrimidinergic receptor P2Y6): antagonist; pKb 4; gpcr
- PRKCI (protein kinase C iota): pIC50 4.54; kinase
- PRKCH (protein kinase C eta): pIC50 4.54; kinase
- SIRT5 (sirtuin 5): pIC50 4.85; enzyme
- STAT1 (signal transducer and activator of transcription 1): pIC50 5.04; unclassified
- P2RX3 (purinergic receptor P2X 3): pKi 5.963; ion channel
- P2RY1 (purinergic receptor P2Y1): antagonist; pKi 5.3; gpcr
- PRKCG (protein kinase C gamma): pIC50 4.54; kinase

Compound: suramin
